# Morphine Metabolism Pathway

Organism: Rattus norvegicus
Source: SMPDB, Enrichment Map gene sets
Note: members projected from human orthologs

Genes (15):
- Ugt2b7 (UDP glucuronosyltransferase family 2 member B7)
- Ugt2b1 (UDP glucuronosyltransferase 2 family, polypeptide B1)
- Pdia6 (protein disulfide isomerase family A, member 6)
- Ugt2b35 (UDP glucuronosyltransferase 2 family, polypeptide B35)
- Pdia4 (protein disulfide isomerase family A, member 4)
- Ugt1a1 (UDP glucuronosyltransferase family 1 member A1)
- Sdf2l1 (stromal cell-derived factor 2-like 1)
- Pdia2 (protein disulfide isomerase family A, member 2)
- Ugt1a9 (UDP glucuronosyltransferase family 1 member A9)
- Erp29 (endoplasmic reticulum protein 29)
- Hspa5 (heat shock protein family A (Hsp70) member 5)
- Oprm1 (opioid receptor, mu 1)
- Dnajb11 (DnaJ heat shock protein family (Hsp40) member B11)
- Ugt1a2 (UDP glucuronosyltransferase 1 family, polypeptide A2)
- Hyou1 (hypoxia up-regulated 1)

Identifier: SMP0000622
